Organism: Homo sapiens
Source: miEAA, miRTarBase mature

microRNAs (1):
hsa-miR-149-5p

microRNA set: SPHK2
